IL27-mediated signaling events
Homo sapiens, Harmonizome dataset PID Pathways

Link: http://public.ndexbio.org/#/network/c134fc5e-6193-11e5-8ac5-06603eb7f303
Set type: pathway
Association: protein-pathway associations from curated pathways
Measurement: association by literature curation

Genes (26):
IL27RA, IL17A, GATA3, TYK2, STAT5A, IL12B, IL6, IL12RB2, TGFB1, TBX21, IL12RB1, EBI3, JAK2, IL18, IL27, IL12A, STAT4, STAT3, IFNG, STAT1, IL1B, IL2, JAK1, STAT2, TNF,
IL6ST
